Myelodysplastic/myeloproliferative disease
Homo sapiens, Enrichr library Rare Diseases GeneRIF ARCHS4 Predictions

Set type: genes associated with a disease
Resource: https://www.ncbi.nlm.nih.gov/gene/about-generif

Genes (200):
CYTH4 LCP1 ZNF710 SRCAP RELT PIK3AP1 RP11-488L18.4 LILRB2 NFKB2 SMCR8 STK40 PILRA IRAK3 DOK3 TLR2 NRROS KDM5C TYK2 STX11 ARHGAP4 XPO6 DENND3 PLEKHO2 SUN2 RAB35
TMEM127 PTPRJ RPS6KA1 SSH2 ITGAM NCKAP1L FBRS KDM2A RASSF2 CFP DENND5A SH3BP1 ARRB2 NCF4 DCAF15 TLR8 EVI2B CCR1 ADAR MAP3K3 ARAP1 OGFR LILRB3 HLA-E ATG16L2
SIGLEC9 CTSS ARHGEF2 IL17RA EFHD2 TLN1 ADGRE5 EHBP1L1 CSF2RB MAN2B1 STAT6 TRIP12 WAS ALOX5 PPP1R18 TRAPPC14 UNC13D CDC42SE1 TRAPPC10 RASSF5 CORO1A CYTH1 TNIP1 KHNYN PLCB2
FCGR2C PPP6R1 EP300 LCP2 ADGRE2 IKZF1 SF1 TCIRG1 EML3 BACH1 ISY1-RAB43 MYO9B VASP LRRC25 ACIN1 PBX2 DOCK8 ABCA7 FMNL1 CHST15 SMAP2 DOCK2 TNFRSF1B PIK3CD SBNO2
NOD2 CCDC88B EMILIN2 TRIM25 GPSM3 ACTR2 PPM1M LRCH4 MPEG1 CHST11 PICALM RNF213 ARHGAP27 PARVG THEMIS2 LITAF PRMT2IP NCF1 AKNA N4BP1 TEP1 DDX17 APBB1IP UBR4 NCF1B
STAT5B KDM3B KLF13 ADAM8 KDM6B BAZ2A PRKCD AOAH PTAFR NBEAL2 TBC1D2B NCF2 PTPN6 ITGAX MAPKAPK2 VSIR GAK SPI1 HCK CMTR1 PIK3R5 DOCK11 NADK GNAI2 LAPTM5
SUPT6H ELL GRK6 CSK IL10RA ELF4 ZNF592 MCL1 PREX1 ADCY7 HCLS1 WIPF1 FOSL2 DENND4B IGF2R RAPGEF1 GMIP STXBP2 SP1 APOBR OSCAR MYO1G DNM2 SLC6A6 PTPRC
SRRM2 LYN ARHGEF1 ARHGAP30 NLRC5 MGAT1 TGFB1 MYH9 NFAM1 SIRPB1 RNF169 AP5B1 MYO1F MSN ZDHHC18 C5AR1 RIN3 FGR SLC12A6 ARHGAP45 GRK2 MED13L TLR4 RNF149 HLA-B
